Organism: Homo sapiens
Source: DSigDB
Evidence: PubChem bioassay activity

Targets (11):
- TDP1 (tyrosyl-DNA phosphodiesterase 1): Potency 11.5821 uM; Potency 12.7622 uM; Potency 16.3601 uM
- NR3C1 (nuclear receptor subfamily 3 group C member 1): Potency 0.0002 uM; Ratio Potency (uM) 0.000246798 uM
- IL1B (interleukin 1 beta)
- IDH1 (isocitrate dehydrogenase (NADP(+)) 1): Potency 8.9125 uM; Potency 16.3601 uM; Potency 35.4813 uM
- NR1H4 (nuclear receptor subfamily 1 group H member 4): Potency 26.6011 uM; Ratio Potency (uM) 26.6011 uM
- CFTR (CF transmembrane conductance regulator)
- AR (androgen receptor): Potency 0.0009 uM; Ratio Potency (uM) 5.74128 uM
- NFE2L2 (NFE2 like bZIP transcription factor 2): Potency 13.3322 uM; Ratio Potency (uM) 17.7787 uM
- PPP1CA (protein phosphatase 1 catalytic subunit alpha)
- HSPB1 (heat shock protein family B (small) member 1): Potency 29.847 uM
- STK33 (serine/threonine kinase 33)

Compound: mometasone furoate
